Organism: Rattus norvegicus
Source: TFLink, small- and large-scale evidence

Targets (259):
Abhd16a, Abr, Acad11, Acad8, Ackr3, Actb, Adamts12, Adnp, Aen, Ago2, Aida, Aloxe3, Amotl2, Ankrd40, Antxr1, Arhgap31, Arl14ep, Arpc4, Atg16l1, Atp5mc3, Atp6v1e2, Atp6v1g2, Axl, B3galnt1, Banf1,
Bcl2l1, Brox, C10h17orf75, C13h2orf76, C19h1orf198, Cacybp, Cavin1, Cbx3, Ccdc107, Ccdc9b, Ccn1, Cdc42, Cdc42ep3, Cdk12, Cdk14, Cdk5rap1, Cdk6, Cebpb, Cep63, Cep95, Chmp6, Cited2, Ckap4, Clec2g, Col16a1,
Col3a1, Commd2, Copa, Cops2, Coq4, Cryab, Cryz, Cstf1, Cttnbp2nl, Dbi, Dclre1a, Dcps, Ddost, Ddx6, Dhrs7b, Dhx38, Dmtf1, Dnajc7, Dram1, Drg2, Dtx3, Dusp1, Dyrk2, Eci2, Eif1ad,
Eif4h, Epc1, Fahd2a, Fam227b, Fbxo31, Fhl1, Flii, Fmc1, Fosl2, Fst, Fstl1, Furin, Ganc, Gja1, Gne, Golga2, Grem1, Gtf2a1, Gtf3c6, Gucd1, Gypc, Haus8, Hikeshi, Hnrnpu, Hoxb4,
Hspa8, Hspb2, Icam1, Ifrd1, Il1r1, Ilf2, Inppl1, Ints14, Kank2, Kat6a, Kat8, Kdm3b, Kdm5b, Lasp1, Letm2, Lix1l, Lrp1, Lrp6, Lrrfip1, Lsm14a, Ltbp2, Ltn1, Man2c1, Marchf5, Marveld1,
Mdm4, Mef2a, Megf9, Mettl26, Mettl9, Mgat1, Mkrn3, Mmp14, Morf4l1, Mrpl1, Mrpl14, Mrpl20, Msl1, Mtg1, Myct1, Myh9, Myl12a, Ncstn, Ndufa10, Nedd9, Nelfb, Nfia, Nfkbil1, Nhlrc2, Nmi,
Nop56, Npepl1, Npr2, Nqo1, Nsfl1c, P3h3, Parp2, Pcdh7, Pdgfc, Pfn1, Phyhd1, Picalm, Pir, Plekhg2, Poglut3, Polr1b, Polr2a, Polr3e, Ppig, Prmt5, Prr11, Psmb3, Pum2, Pxdn, Qng1,
Rab11fip2, Rab1a, Rac1, Ranbp1, Rasa1, Rbbp6, Rbpms, Rcor2, Rhobtb3, Rhog, Rnase4, Rnf14, Rnf7, Rpl13, Rpl29, Rpl7l1, Rps15a, Rps6kc1, Rps7, Rptor, Rspo1, Sdc2, Sdccag8, Sde2, Septin2,
Septin7, Setdb1, Sirt5, Ska3, Skic8, Smarcc2, Smarce1, Snrpd3, Spry2, Sumf1, Sync, Synpo, Tada3, Tbc1d19, Tbrg1, Tcf12, Tet3, Tgfb3, Tgif1, Thyn1, Timp2, Tll1, Tmbim6, Tmem222, Tmem242,
Tmt1a, Tnrc18, Tob2, Trmt2a, Trub2, Tubb5, Tyw5, Uba5, Ube4b, Usp47, Uspl1, Vegfc, Vps37a, Vps51, Vps9d1, Vta1, Wdr36, Wwtr1, Xrn1, Ybx1, Ythdf2, Zbtb37, Zbtb38, Zbtb48, Zbtb7b,
Zc3h4, Zfp148, Zfp276, Zfp57, Zfr, Zfx, Zkscan3, Zranb2, Zscan12

Transcription factor: Brd4 (bromodomain containing 4)
